Organism: Homo sapiens
Source: miEAA, miRPathDB GO Molecular function mature

microRNAs (16):
- hsa-miR-615-3p
- hsa-miR-30d-5p
- hsa-miR-3162-3p
- hsa-miR-125b-5p
- hsa-miR-30c-5p
- hsa-miR-34a-5p
- hsa-miR-29b-3p
- hsa-miR-18a-5p
- hsa-miR-491-5p
- hsa-miR-181b-5p
- hsa-miR-30a-5p
- hsa-miR-1253
- hsa-miR-223-3p
- hsa-miR-30b-5p
- hsa-miR-30e-5p
- hsa-miR-571

microRNA set: protein N-terminus binding
